Organism: Homo sapiens
Source: Enrichr library Rummagene transcription factors
Set type: gene sets mined from supplementary tables of open-access papers
Resource: https://rummagene.com/

Genes (27):
ACTN2, ADH1A, ADH1B, ADH1C, ARHGAP15, ARID4A, BANK1, DRD2, FANCL, FTO, GCKR, ITGA1, KLB, KRTCAP3, MTTP, PDE4B, PPP4C, RHOA, SEMA6D, SIX3, SLC39A8, SORL1, SPRED2, SRFBP1, TRMT10A,
ZDHHC5, ZNF512

Gene set: PMC10274973-media-3.xlsx-ST12-Unnamed 10 KLF6
Study: PMC10274973
